negative regulation of cellular senescence (GO:2000773)
Mus musculus, miEAA, GO Annotations mature

microRNAs (1):
mmu-miR-17-3p
